Gene set: Nuclear outer membrane-endoplasmic reticulum membrane network
Species: Homo sapiens
Database: Enrichr library Jensen COMPARTMENTS
Set type: proteins located in a subcellular compartment
Resource: http://compartments.jensenlab.org/

Genes (989):
UGT2B15, CALR, ELOVL6, MBOAT7, C3orf52, DPM2, UGT1A9, DOLPP1, NBAS, TMED2, UGT1A3, SURF4, DHRS7B, HMOX1, SAMD8, CSPG5, CYP2A13, DPM3, CDKAL1, SYNE1, SRI, FOLR1, VAPB, CPT1C, BET1,
SLC18A1, ATP13A1, CDC42, SYNE2, SLC35D1, FITM1, APOO, STING1, NRROS, TMEM109, EMD, TTYH1, UFD1, NUS1, SEC24B, TMEM106C, RDH10, PARP16, CYP4F22, LPIN1, FMO3, COPG1, COPB2, ELOVL4, REEP4,
HTRA2, SPPL3, CYP2E1, PLD2, XBP1, EMC9, LSS, FKBP6, SEC61B, KRTCAP2, CYP7B1, HLA-F, TM6SF2, FADS2, NUP210, YIF1B, TREX1, ACER1, TMED1, GOSR2, RHEB, TMEM170A, SHISA3, NOX4, DNAJB9,
RAB1A, GJC1, DHDDS, G6PC1, DTNBP1, TLR7, CAMK2B, RETSAT, ARMC10, SPTSSB, CDIPT, NECAB3, CYP39A1, PIGZ, WFS1, GUCY2F, CYP19A1, MAN1B1, CDS2, HSD3B2, PAPPA-AS1, SFTPA1, PIK3R1, ITPR3, HLA-DRB5,
TOR1AIP2, SLC37A1, ZW10, SFTPC, NAT8, PYURF, KDSR, CNIH3, HLA-DPA1, CYP2D6, IRGM, SAR1B, RRBP1, CYB5A, PITPNB, PORCN, ALG8, RDH11, CYP1A1, SPCS2, CYP2C18, SLC28A3, SELENOS, SCD5, MGLL,
BOK, DIPK1C, UBE2J1, SEC23A, CYP2C9, SELENOI, SGMS2, RAB14, TXNDC11, ALG12, FKBP2, ASPH, BAX, MARCHF1, ALOX5AP, MOXD1, ATP2A2, REEP2, ERG28, GUCY2C, MAPK8IP1, TMCO1, OSBPL7, RNF185, CYP4X1,
GIMAP1, HM13, STT3A, CARD19, NSDHL, HPN, SLC37A2, SUCO, RTCB, FKBP7, ATP8B3, SCARA3, RAB2A, PIGU, ATG9A, LPCAT4, APH1A, CYP2A6, ANKLE2, UBXN7, DIPK1B, PMEL, NFE2L1, ALG13, MOSPD3,
AGPAT3, CEPT1, FKBP14, B3GAT1, JPH4, CYP4F12, SMIM14, ATF6, SEC22A, RAB10, RAB18, CYP4V2, NAV3, MARCHF5, OSBPL6, UBAC2, ATP2A3, DIPK1A, MLANA, SPTLC3, ZDHHC16, TSPO2, USP17L2, LPGAT1, PIGB,
ZMPSTE24, ABCB9, HHATL, DRD1, PJA2, PTGIS, REEP6, CLN8, PTGES, CNEP1R1, SEC24C, SLC39A7, UGT1A10, PGAP3, ART1, RIC3, ARL6IP1, ORMDL3, CYP2C19, ABCD4, CYP4A22, NDRG4, CYP4F2, CYP26C1, RETREG1,
CYP3A43, FMN2, TLCD3B, CASP4, FLRT1, NUP62, IKBIP, DHRS4, BCAP29, KDELR2, LMAN1L, ZDHHC6, AGTRAP, BNIP1, UCHL1, SEC63, SPAST, DAD1, LRIT1, ESYT2, DIO1, REEP3, SELENON, SEC13, LMF1,
XXYLT1, SREBF2, ERAP2, FKBP1B, UGT2B7, NOTCH3, MRAP, LMF2, SLC9A6, SYNE3, DOLK, SACM1L, G6PC3, SEC61A1, SDR16C5, SERP1, CASQ1, LPIN3, CYP51A1, ORMDL2, CLN6, SGPL1, ANKRD13C, OSBPL3, AGPAT2,
DGAT2, FMO6P, CISD2, PKMYT1, PGAP1, SLC27A4, EIF2AK3, FKBP10, MPDU1, PGRMC1, AKAP6, SIGMAR1, RNF103, TM4SF20, EXTL3, ERMARD, PIGF, DEGS1, SORT1, SLC35B2, RPN1, ABCB6, FA2H, PEMT, CYP2B6,
TESPA1, SLC35B3, DEGS2, EXT1, ALG6, TMBIM6, HMOX2, DST, ERGIC3, ANO5, HSP90B1, PIGS, GBA2, EXT2, SYNE4, ERN2, SEC16A, RNF170, TECR, VMA22, UGT2B17, CREB3L3, TMEM38A, ERP44, TRAM1,
ILDR2, VRK2, TOR1A, PSEN1, JPH2, PLD3, PTGDS, GRIA2, PSENEN, LPIN2, NOTCH4, COPB1, POMK, GPAT4, INSIG1, DHRS9, RNF5, UGT1A1, SRP9, SERP2, NXNL1, HACD3, MOGAT2, CERS3, RAB1B,
EBP, TUSC3, KDELR1, ACSL4, PLD4, POM121, LRRC8D, SEC31A, UBE2J2, PDCD6, ARV1, SCFD1, DNAJB14, XPO1, CYP4Z1, RNF13, JPH3, DNAJA1, DLG1, CYP2S1, SCD, PNPLA2, GPSM1, TRIM59, PIGT,
MAP3K5, DNAJC14, GPAT3, ALDH3A2, UGT2B10, FKBP4, RFT1, OCA2, DHCR7, APOB, SRPRB, PTGS1, CYP2W1, OST4, ALG3, CYP26B1, PLN, DCSTAMP, TMCC1, LPCAT3, CNIH1, PML, RAB9A, ELOVL7, ERMP1,
COPZ2, ACSL3, CYP3A7, CYP4A11, EBPL, PIGP, SLC17A3, CYP8B1, GSG1, RAB3GAP2, SLC51A, EDA, RDH5, NPLOC4, ERO1A, TRIM13, RHOG, SEZ6L, FAR2, CAMK2D, ANKS4B, SFTPB, ACER3, JPH1, DDN,
CYP21A2, RYR2, CH25H, SFTPD, UPK2, DGAT2L6, TMED7, SLC39A1, CREB3L1, UGT1A7, NCLN, IFNGR2, STX18, SC5D, SLN, PIGL, KSR1, TGFA, NOS1, SHISA2, HSPA5, UGT2B11, TMEM132A, STBD1, SPTLC2,
SLC37A3, RYR3, DERL2, IER3IP1, TMEM178A, GET3, HSD3B7, SFTA3, CLSTN3, DPAGT1, DUOXA1, VTI1A, NOTCH2, GPAA1, SPCS3, FLRT3, ELOVL5, PIGH, GJB1, HRC, UBQLN4, ALG5, YIPF7, STIM2, ERAP1,
UPK3A, HLA-A, SGPP1, TLR3, C8orf17, ELOVL2, AGMO, SPTLC1, CYB5R4, FTCD, RHBDF2, HSD11B1, CLN3, ALG11, RTN3, TMPO, EMC4, PLA2G2A, TPTE2, ARHGAP32, AGPAT1, DNAJC1, SGMS1, SSR3, RAB6A,
EGFR, ALG1, CDS1, SEC22C, VAPA, SEC61A2, SEC11C, ENTPD2, FADS3, IL15RA, FKBPL, TRDN, EDEM1, SERINC1, XYLT1, RCE1, LRAT, CANX, LRRC8B, SEC23B, SLC35B4, BCL2, RNF133, HSD17B12, SRD5A1,
SQLE, SPTSSA, CYBA, TMED9, AMFR, PIGO, APOL2, DNM1L, FLRT2, ARCN1, TRIQK, SVIP, CALHM1, YIF1A, EMC1, ATP8B2, LCLAT1, ATP2A1, TEX261, RPN2, OSBP, MGST1, ITPR1, TTC9C, HSD17B2,
PANX1, PCYT1B, EIF5A2, SSR2, DHRS7C, PEX16, CPTP, RTN4, BECN1, AGPAT4, CYB5R2, TBXAS1, MTDH, MGST3, DERL3, SEC62, ESYT1, DNAJC3, PTDSS1, GPER1, SOAT1, LRPPRC, EI24, ATG14, RAB2B,
AREG, RHOA, PSKH1, TYRO3, RHBDF1, NUTF2, HSD17B7, PLA2G4A, FMO4, PTGS2, EVA1A, P4HTM, TTC9, CERS4, PIGW, RP9, TM7SF2, PSEN2, NCEH1, DDRGK1, MMGT1, TMEM203, VMA21, ERO1B, SLC9A1,
PLA2G4C, PITPNM1, TMEM129, RDH16, LCTL, COPE, SARAF, TMEM208, SPINK5, CYP26A1, TMC6, PIGG, AUP1, SLC35G1, CYP2U1, FMO1, RNF121, POMGNT2, POFUT2, CYP2C8, AWAT2, ACSL1, MYRF, ATP10D, TTC9B,
GHRHR, AGPAT5, SCAP, DHRS3, PI4KB, TMED5, EMC6, SEC24D, FKBP5, CALU, KLHL14, EXTL1, UGT1A4, RNF43, HLA-DRA, LMAN2, MRAP2, SEC11A, BFAR, TMC8, PLOD1, STT3B, PDIA5, TMTC2, COPA,
VKORC1, FADS1, HLA-C, CYP1A2, XYLT2, PLOD3, EXTL2, SSR4, ATP11C, ESYT3, SRD5A3, FAAH, MGST2, CYP2A7, PIGK, CYP2F1, CYP2R1, FAF1, CLSTN1, SPPL2C, TRAM1L1, ALG10, RAB3GAP1, MTOR, SELENOK,
SEC16B, HLA-DQA2, NOMO2, TLR9, MBOAT2, ITPR2, ARL6IP5, CASQ2, STIM1, RNF139, CYP17A1, MARCHF6, RTN2, VKORC1L1, KASH5, SOAT2, PGAP2, MOGAT1, PNPLA6, B3GLCT, DDOST, ATL1, SDF2L1, CREB3L4, PTPN5,
CREB3L2, ELOVL3, RNF175, STX17, TRAF2, MIA2, FAXDC2, SRPRA, RASGRF2, LMAN2L, UGT3A1, HSD17B3, VTI1B, MARCHF2, PIGC, UGT2B28, COPG2, UBXN4, SMPD4, IRAG2, EPHX1, POMT2, LRRC8C, TMEM259, ORMDL1,
SHISA5, LRIT3, SEZ6L2, HHAT, PREB, LPCAT1, SLC35B1, SSR1, SLC33A1, LMAN1, NOX5, ZNRF4, USE1, TMED3, ERN1, MOGAT3, ATF6B, ERLIN2, CERS5, AWAT1, GNRH1, NOS1AP, PEDS1, STIMATE, INSIG2,
ALG2, PIP4K2B, VCP, MLEC, GJA1, ANTXR2, PIGV, PIGX, RAB21, CANT1, PIGQ, UBIAD1, MBOAT1, DUOXA2, SLC8A3, CYP4F11, MFSD2A, ERGIC2, CYP2J2, TLR8, SLC16A11, ZDHHC9, TMEM67, RINT1, OS9,
MR1, ERGIC1, CD1D, FXYD3, RTN1, CERS1, EMC3, YIPF5, GALNT2, NR3C2, HSD11B2, PPM1L, ATL3, ALG14, DMPK, AHCYL1, CYB5R1, POM121C, KCNA2, G6PC2, MBTPS1, HACD1, CYP4F3, JSRP1, TMED4,
STS, SLC27A2, FMO5, PIGA, LPCAT2, HSD3B1, TAPBP, SLC27A5, POMT1, MMP27, ZC3H12A, TMEM147, GET1, SFTPA2, PIGM, TAP1, EMC7, CERT1, TBL2, FKBP3, SEL1L, TMEM174, UNC93B1, UGT1A8, RNF180,
ABHD4, TRPM8, CAV1, TMX3, MEST, GGCX, TBC1D20, CHERP, PLPP7, CYBB, LNPK, OTOF, PNPLA3, TMPRSS3, ALG10B, FDFT1, ANXA7, RDH14, GRIA1, SEC31B, RASGRP1, ATP10A, JKAMP, TMEM38B, DISP3,
TMX1, ELOVL1, CERS6, PIGY, CD59, CREB3, PKD2, CLGN, ICMT, PROS1, GUCY2D, CNIH2, TMEM214, MX1, ACSL5, HERPUD1, PDIA6, GRM6, MSMO1, FZD9, CYP1B1, STX5, ATL2, PTGFRN, FAF2,
CYP4B1, SLC33A2, PCYT2, CYB5R3, FKBP9, FITM2, RAC1, CD4, PNPLA8, SEC24A, AADAC, MIA3, SPCS1, LRRC8E, SNCA, OSTC, IRAG1, BSCL2, OSBPL5, EMC8, POR, HLA-E, HLA-DRB1, CAMK2G, HMGCLL1,
COPZ1, VAMP7, ASPNAT, CYP7A1, PTDSS2, GPR37, SREBF1, SDF2, PCYT1A, EMC10, PLOD2, DERL1, LTC4S, SDCBP, FKBP1A, PLD1, RHBDD1, KDELR3, CYP46A1, SYVN1, TMEM33, PPP1R15A, ABCA1, UGT1A6, PLAUR,
WLS, ERLIN1, CYP3A5, EIF5AL1, ZFYVE27, MCFD2, CD74, ATP10B, PIEZO1, MBOAT4, FMO2, OSBPL8, UGT2B4, KCNK2, EIF5A, NOTCH1, DPM1, TAPBPL, TMEM119, GALNT1, KTN1, JAGN1, UBXN1, UFL1, CLSTN2,
PLP2, DHCR24, HACD2, CYP3A4, HMGCR, HACD4, PTPN1, C3W5P5, HLA-DPB1, PIGN, SGPP2, TAP2, BCAP31, ABCC6, RYR1, ABCG1, FKBP8, CKAP4, CTDNEP1, SGK1, DGAT1, ALG9, SEC61G, MAGT1, ACSL6,
LRRC59, MOGS, CYB5R5, TMED10, CERS2, HLA-G, USP19, SPPL2A, FKBP11, KLHL41, MMP23B, EMC2, RSAD2, HLA-B
